hyperlipoproteinemia type IV
Danio rerio, Alliance of Genome Resources disease annotations

A hypertriglyceridemia disorder, often with autosomal dominant inheritance. It is characterized by the persistent elevations of plasma TRIGLYCERIDES, endogenously synthesized and contained predominantly in VERY-LOW-DENSITY LIPOPROTEINS (pre-beta lipoproteins). In contrast, the plasma CHOLESTEROL and PHOSPHOLIPIDS usually remain within normal limits.

Identifier: DOID:1172
Synonyms: carbohydrate inducible hyperlipemia; endogenous hyperlipidaemia; familial hyperlipoproteinemia type 4; Familial Type IV Hyperlipoproteinemia; Fredrickson type IV hyperlipoproteinemia; Fredrickson type IV lipidaemia
Parent terms: is a Hypertriglyceridemia; is a Hyperlipoproteinemias
Evidence codes: IEA electronic annotation; TAS traceable author statement

Associated genes (4):
- apoa4a (apolipoprotein A4 a): implicated via orthology, IEA based on APOA5 (Hsa)
- apoa4b.1 (apolipoprotein A4 b, tandem duplicate 1): implicated via orthology, IEA based on APOA5 (Hsa)
- apoa4b.2 (apolipoprotein A4 b, tandem duplicate 2): implicated via orthology, IEA based on APOA5 (Hsa)
- apoc2 (apolipoprotein C2): implicated, TAS (sd38) PMID:26044956
